chemical compound accumulation: decreased (methionine)
Saccharomyces cerevisiae S288C, Saccharomyces Genome Database phenotype annotations

Parent terms: is a chemical compound accumulation: decreased

Genes whose perturbation gives this phenotype (92):
- ADE17 (bifunctional phosphoribosylaminoimidazolecarboxamide formyltransferase/IMP cyclohydrolase ADE17): null, systematic mutation set PMID:27693354
- ADK1 (adenylate kinase ADK1): null, systematic mutation set PMID:27693354
- AFT1 (DNA-binding transcription factor AFT1): null, systematic mutation set PMID:27693354
- AIM22 (putative lipoate--protein ligase): null, systematic mutation set PMID:27693354
- AIM39 (Aim39p): null, systematic mutation set PMID:27693354
- ALG9 (dolichyl-P-Man:Man(6)GlcNAc(2)-PP-dolichol alpha-1,2-mannosyltransferase): null, systematic mutation set PMID:27693354
- ARG7 (glutamate N-acetyltransferase): null, systematic mutation set PMID:27693354
- ARP8 (Arp8p): null, systematic mutation set PMID:27693354
- BUD21 (Bud21p): null, systematic mutation set PMID:27693354
- BUD23 (18S rRNA (guanine1575-N7)-methyltransferase): null, systematic mutation set PMID:27693354
- BUD30 (Dubious open reading frame; unlikely to encode a functional protein, based on available experimental and comparative sequence data; not conserved in closely related Saccharomyces species; 96% of ORF overlaps the verified gene RPC53; diploid mutant displays a weak budding pattern phenotype in a systematic assay): null, systematic mutation set PMID:27693354
- BUD7 (exomer complex subunit): null, systematic mutation set PMID:27693354
- CDC48 (AAA family ATPase CDC48): conditional, classical genetics, 0.51-fold decrease in methionine relative to wt PMID:36761826
- CEM1 (fatty acid synthase CEM1): null, systematic mutation set PMID:27693354
- CIN8 (kinesin motor protein CIN8): null, systematic mutation set PMID:27693354
- CSR2 (Csr2p): null, systematic mutation set PMID:27693354
- CTR9 (Ctr9p): null, systematic mutation set PMID:27693354
- CUE3 (Cue3p): null, systematic mutation set PMID:27693354
- DBP7 (putative ATP-dependent RNA helicase): null, systematic mutation set PMID:27693354
- DCC1 (Dcc1p): null, systematic mutation set PMID:27693354
- DIA2 (DNA-binding SCF ubiquitin ligase subunit DIA2): null, systematic mutation set PMID:27693354
- EAF7 (Eaf7p): null, systematic mutation set PMID:27693354
- ECM31 (3-methyl-2-oxobutanoate hydroxymethyltransferase): null, systematic mutation set PMID:27693354
- ELP2 (Elongator subunit ELP2): null, systematic mutation set PMID:27693354
- ELP6 (Elongator subunit ELP6): null, systematic mutation set PMID:27693354
- EMP24 (Emp24p): null, systematic mutation set PMID:27693354
- FUI1 (uridine permease): null, systematic mutation set PMID:27693354
- GCV3 (glycine decarboxylase subunit H): null, systematic mutation set PMID:27693354
- GIM5 (Gim5p): null, systematic mutation set PMID:27693354
- GON7 (chromatin DNA-binding EKC/KEOPS complex subunit GON7): null, systematic mutation set PMID:27693354
- GRR1 (SCF ubiquitin ligase complex subunit GRR1): null, systematic mutation set PMID:27693354
- GSH2 (glutathione synthase): null, systematic mutation set PMID:27693354
- GTO3 (omega-class glutathione transferase): null, systematic mutation set PMID:27693354
- HFA1 (acetyl-CoA carboxylase HFA1): null, systematic mutation set PMID:27693354
- HOF1 (formin-binding protein HOF1): null, systematic mutation set PMID:27693354
- HPM1 (protein-histidine N-methyltransferase): null, systematic mutation set PMID:27693354
- HTD2 (hydroxyacyl-thioester dehydratase HTD2): null, systematic mutation set PMID:27693354
- HTL1 (Htl1p): null, systematic mutation set PMID:27693354
- KRE28 (Kre28p): null, systematic mutation set PMID:27693354
- KTI12 (Kti12p): null, systematic mutation set PMID:27693354
- KTR4 (putative mannosyltransferase): null, systematic mutation set PMID:27693354
- LAP3 (bleomycin hydrolase): null, systematic mutation set PMID:27693354
- LAT1 (dihydrolipoyllysine-residue acetyltransferase): null, systematic mutation set PMID:27693354
- LIP2 (lipoyl(octanoyl) transferase LIP2): null, systematic mutation set PMID:27693354
- LOA1 (lysophosphatidic acid acyltransferase LOA1): null, systematic mutation set PMID:27693354
- LPD1 (dihydrolipoyl dehydrogenase): null, systematic mutation set PMID:27693354
- LTV1 (ribosome biogenesis protein LTV1): null, systematic mutation set PMID:27693354
- MDM1 (Mdm1p): null, classical genetics, synthetic complete (SCD), substantial reduction in intracellular methionine relative to wt cells, resulting from a diminished  PMID:42202073
- MDM10 (Mdm10p): null, systematic mutation set PMID:27693354
- MGM1 (dynamin-related GTPase MGM1): null, systematic mutation set PMID:27693354
- MIG1 (transcription factor MIG1): null, systematic mutation set PMID:27693354
- MMS22 (Mms22p): null, systematic mutation set PMID:27693354
- MOT2 (CCR4-NOT core ubiquitin-protein ligase subunit MOT2): null, systematic mutation set PMID:27693354
- MPC2 (mitochondrial pyruvate carrier): null, systematic mutation set PMID:27693354
- MRPS5 (mitochondrial 37S ribosomal protein uS5m MRPS5): null, systematic mutation set PMID:27693354
- MRX21 (Mrx21p): null, classical genetics, heat shock (45°C) PMID:24296033
- NAT3 (peptide alpha-N-acetyltransferase complex B subunit NAT3): null, systematic mutation set PMID:27693354
- NPL3 (mRNA-binding protein NPL3): null, systematic mutation set PMID:27693354
- PDA1 (pyruvate dehydrogenase (acetyl-transferring) subunit E1 alpha): null, systematic mutation set PMID:27693354
- PDX1 (Pdx1p): null, systematic mutation set PMID:27693354
- PPN2 (putative serine/threonine-protein phosphatase): null, systematic mutation set PMID:27693354
- PRM5 (pheromone-regulated protein PRM5): null, systematic mutation set PMID:27693354
- PUF6 (Puf6p): null, systematic mutation set PMID:27693354
- PUS2 (pseudouridine synthase PUS2): null, systematic mutation set PMID:27693354
- RNR4 (ribonucleotide-diphosphate reductase subunit RNR4): null, systematic mutation set PMID:27693354
- RPL13B (60S ribosomal protein eL13 RPL13B): null, systematic mutation set PMID:27693354
- RPL20A (60S ribosomal protein eL20 RPL20A): null, systematic mutation set PMID:27693354
- RPL31A (60S ribosomal protein eL31 RPL31A): null, systematic mutation set PMID:27693354
- RPP1A (ribosomal protein P1 RPP1A): null, systematic mutation set PMID:27693354
- RPS21B (40S ribosomal protein eS21 RPS21B): null, systematic mutation set PMID:27693354
- RPS27B (40S ribosomal protein eS27 RPS27B): null, systematic mutation set PMID:27693354
- RSC1 (RSC subunit protein RSC1): null, systematic mutation set PMID:27693354
- RTG2 (Rtg2p): null, systematic mutation set PMID:27693354
- SAE3 (Sae3p): null, systematic mutation set PMID:27693354
- SFP1 (zinc-coordinating transcription factor SFP1): null, systematic mutation set PMID:27693354
- SIT4 (type 2A-related serine/threonine-protein phosphatase SIT4): null, systematic mutation set PMID:27693354
- SPT10 (Spt10p): null, systematic mutation set PMID:27693354
- SWT21 (Swt21p): null, systematic mutation set PMID:27693354
- TOP1 (DNA topoisomerase 1): null, systematic mutation set PMID:27693354
- TYW3 (tRNA methyltransferase TYW3): null, systematic mutation set PMID:27693354
- UBP8 (ubiquitin-specific protease UBP8): null, systematic mutation set PMID:27693354
- YBR197C (uncharacterized protein): null, systematic mutation set PMID:27693354
- YBR225W (uncharacterized protein): null, systematic mutation set PMID:27693354
- YGR064W: null, systematic mutation set PMID:27693354
- YKE2 (tubulin-binding prefolding complex subunit YKE2): null, systematic mutation set PMID:27693354
- YNL067W-A: null, systematic mutation set PMID:27693354
- YNL184C (uncharacterized protein): null, systematic mutation set PMID:27693354
- YNL195C (uncharacterized protein): null, systematic mutation set PMID:27693354
- YNL203C: null, systematic mutation set PMID:27693354
- YNL226W: null, systematic mutation set PMID:27693354
- YPL080C (uncharacterized protein): null, systematic mutation set PMID:27693354
- YRR1 (Yrr1p): null, systematic mutation set PMID:27693354
